# cerebrooculofacioskeletal syndrome 4

Organism: Drosophila melanogaster
Source: Alliance of Genome Resources disease annotations
Evidence codes: IEA electronic annotation

A cerebrooculofacioskeletal syndrome that has material basis in homozygous or compound heterozygous mutation in the ERCC1 gene on chromosome 19q13.

Associated genes (1):
- Ercc1 (Ercc1): implicated via orthology, IEA based on ERCC1 (Hsa)

Identifier: DOID:0080914
Synonyms: COFS4; ERCC1-related condition; ERCC1-RELATED DISORDERS
Parent terms: is a cerebrooculofacioskeletal syndrome; is a arthrogryposis multiplex congenita; is a intellectual disability; is a cataract; is a Craniofacial Abnormalities
